glucose-6-phosphate transport
Mus musculus, Gene Ontology annotations

The directed movement of glucose-6-phosphate into, out of or within a cell, or between cells, by means of some agent such as a transporter or pore. Glucose-6-phosphate is a monophosphorylated derivative of glucose with the phosphate group attached to C-6.

Identifier: GO:0015760
Parent terms: is a hexose phosphate transport
Aspect: biological process
Evidence codes: IBA biological aspect of ancestor; IDA direct assay; IEA electronic annotation; IGI genetic interaction; IMP mutant phenotype; ISO sequence orthology; ISS sequence or structural similarity

Genes annotated directly (5):
- Slc37a4 (solute carrier family 37 (glucose-6-phosphate transporter), member 4): acts upstream of or within, IDA PMID:11121425; IGI with G6pc3 PMID:15661744; IMP (occurs in brain) PMID:15661744 | involved in, ISO
- G6pc1 (glucose-6-phosphatase catalytic subunit 1): acts upstream of or within, IDA (occurs in liver) PMID:10625614; IMP (occurs in liver) PMID:10625614; IMP (occurs in liver) PMID:15087461; IMP (occurs in liver) PMID:8640227; 1 more
- Slc37a2 (solute carrier family 37 (glycerol-3-phosphate transporter), member 2): involved in, ISS; IBA; IEA; ISO
- G6pc3 (glucose 6 phosphatase, catalytic, 3): acts upstream of or within, IGI with Slc37a4 PMID:15661744
- Slc37a1 (solute carrier family 37 (glycerol-3-phosphate transporter), member 1): involved in, ISS; IBA; IEA; ISO
